Organism: Rattus norvegicus
Source: Gene Ontology annotations
Aspect: molecular function
Evidence codes: IEA electronic annotation; ISO sequence orthology; ISS sequence or structural similarity; TAS traceable author statement

Genes annotated directly (2):
- Cga (glycoprotein hormones, alpha polypeptide): contributes to, ISO | enables, ISS; ISO
- Fshb: contributes to, ISO | enables, TAS PMID:2504572; ISS; IEA; ISO

GO term: follicle-stimulating hormone activity
The action characteristic of follicle-stimulating hormone (FSH), a gonadotrophic glycoprotein hormone secreted, in mammals, by the anterior pituitary gland. Upon receptor binding, FSH stimulates growth of Graafian follicles in the ovaries in females, and stimulates the epithelium of the seminiferous tubules to increase spermatogenesis.
Identifier: GO:0016913
Synonyms: follicle stimulating hormone activity; follitropin activity; FSH activity
Parent terms: is a hormone activity
